# release of sequestered calcium ion into cytosol by endoplasmic reticulum (GO:1903514)

Organism: Homo sapiens
Source: miEAA, GO Annotations indirect mature

microRNAs (23):
hsa-let-7e-5p, hsa-miR-149-5p, hsa-miR-21-3p, hsa-miR-21-5p, hsa-miR-25-3p, hsa-miR-26b-5p, hsa-miR-32-5p, hsa-miR-329-3p, hsa-miR-34a-5p, hsa-miR-362-3p, hsa-miR-363-3p, hsa-miR-367-3p, hsa-miR-3941, hsa-miR-4325, hsa-miR-485-3p, hsa-miR-5195-5p, hsa-miR-539-3p, hsa-miR-603, hsa-miR-7703, hsa-miR-7849-3p, hsa-miR-8485, hsa-miR-92a-3p, hsa-miR-92b-3p
